Organism: Homo sapiens
Source: Probes & Drugs

Targets (7):
- AKR1B1 (aldo-keto reductase family 1 member B): biochemical pActivity 6.8
- BACE1 (beta-secretase 1): biochemical pActivity 6.21
- PPO1: biochemical pActivity 7.22
- PPO2: biochemical pActivity 5.3
- PPO3: biochemical pActivity 7.22
- PPO4: biochemical pActivity 7.22
- TYR (tyrosinase): biochemical pActivity 7.16; cellular pActivity 5.3

Compound: PD148015
